GO term: homocysteine metabolic process
Species: Mus musculus
Database: Gene Ontology annotations
Description: The chemical reactions and pathways involving homocysteine, the amino acid alpha-amino-gamma-mercaptobutanoic acid. Homocysteine is an important intermediate in the metabolic reactions of its S-methyl derivative, methionine.
Identifier: GO:0050667
Synonyms: Hcy metabolic process; Hcy metabolism; homocysteine metabolism
Parent terms: is a sulfur amino acid metabolic process; is a non-proteinogenic amino acid metabolic process
Child terms with annotated genes: transsulfuration (4); L-methionine cycle (10); L-homocysteine catabolic process (3)
Aspect: biological process
Evidence codes: IBA biological aspect of ancestor; IEA electronic annotation; IMP mutant phenotype; ISO sequence orthology; ISS sequence or structural similarity

Genes annotated directly (5):
- Bphl (biphenyl hydrolase like): involved in, ISS; IEA; ISO
- Cbs (cystathionine beta-synthase): acts upstream of or within, IMP (occurs in liver) PMID:10953023; IMP PMID:10993757; IMP PMID:15131763; IMP PMID:15555590; 5 more | involved in, ISS; IEA; ISO
- Dpep1 (dipeptidase 1): involved in, ISS; IEA; ISO
- Mtr (5-methyltetrahydrofolate-homocysteine methyltransferase): involved in, ISO
- Mtrr (5-methyltetrahydrofolate-homocysteine methyltransferase reductase): involved in, IBA; IEA

Genes annotated directly: involved in, IEA; ISO (5):
- Cps1 (carbamoyl-phosphate synthetase 1)
- Mars1 (methionine-tRNA synthetase 1)
- Mmut (methylmalonyl-Coenzyme A mutase)
- Mthfr (methylenetetrahydrofolate reductase)
- Nox4 (NADPH oxidase 4)

Further genes annotated to more specific terms (13):
- Blmh (bleomycin hydrolase)
- Ahcyl2 (S-adenosylhomocysteine hydrolase-like 2)
- Mthfd1 (methylenetetrahydrofolate dehydrogenase (NADP+ dependent), methenyltetrahydrofolate cyclohydrolase, formyltetrahydrofolate synthase)
- Ahcyl1 (S-adenosylhomocysteine hydrolase-like 1)
- Ahcy (S-adenosylhomocysteine hydrolase)
- Gnmt (glycine N-methyltransferase)
- Apip (APAF1 interacting protein)
- Mri1 (methylthioribose-1-phosphate isomerase 1)
- Mpst (mercaptopyruvate sulfurtransferase)
- Enoph1 (enolase-phosphatase 1)
- Adi1 (acireductone dioxygenase 1)
- Cth (cystathionine gamma lyase)
- Mtap (methylthioadenosine phosphorylase)
